# GO0060997 dendritic spine morphogenesis

Organism: Homo sapiens
Source: miEAA, miRWalk GO mature

microRNAs (38):
hsa-miR-17-5p, hsa-miR-21-5p, hsa-miR-19b-3p, hsa-miR-222-3p, hsa-miR-141-3p, hsa-miR-193b-3p, hsa-miR-335-5p, hsa-miR-23b-3p, hsa-miR-181a-5p, hsa-miR-519d-3p, hsa-miR-34a-5p, hsa-miR-23a-3p, hsa-miR-22-3p, hsa-miR-107, hsa-miR-19a-3p, hsa-miR-181b-5p, hsa-miR-519c-3p, hsa-miR-18a-5p, hsa-mir-106b, hsa-miR-10a-5p, hsa-miR-144-3p, hsa-miR-20a-5p, hsa-mir-106a, hsa-miR-217-5p, hsa-miR-92a-3p,
hsa-miR-93-5p, hsa-miR-221-3p, hsa-miR-29a-3p, hsa-miR-214-3p, hsa-miR-519a-3p, hsa-miR-26a-5p, hsa-miR-29b-3p, hsa-miR-103a-3p, hsa-let-7e-5p, hsa-miR-375-3p, hsa-miR-494-3p, hsa-miR-106b-5p, hsa-miR-216a-5p
